Organism: Schizosaccharomyces pombe
Source: PomBase single-locus phenotype annotations

Genes whose perturbation gives this phenotype (4):
- cdc22 (ribonucleoside reductase large subunit Cdc22): cdc22-M45 (unknown, Not assayed or wild type, Substance quantification) PMID:6943408
- cdc28 (ATP-dependent RNA helicase Cdc28): cdc28-P8 (unknown, Not assayed or wild type, Substance quantification) PMID:6943408
- cdc27 (DNA polymerase delta subunit Cdc27): cdc27-K3 (amino_acid_mutation, Not assayed or wild type, Substance quantification) PMID:6943408; cdc27-P11 (amino_acid_mutation, Not assayed or wild type, Substance quantification) PMID:6943408; cdc27-M57 (unknown, Not assayed or wild type, Substance quantification) PMID:6943408
- cdc20 (DNA polymerase epsilon catalytic subunit Cdc20): cdc20-P7 (unknown, Not assayed or wild type, Substance quantification) PMID:6943408; cdc20-M31 (unknown, Not assayed or wild type, Substance quantification) PMID:6943408; cdc20-M10 (unknown, Not assayed or wild type, Substance quantification) PMID:6943408

Phenotype: abolished DNA synthesis
A cellular process phenotype observed in the vegetative growth phase of the life cycle in which the biosynthesis of DNA does not occur.
Identifier: FYPO:0003485
Synonyms: abolished DNA biosynthesis; abolished DNA biosynthetic process; abolished DNA synthesis during vegetative growth
Parent terms: is a DNA metabolism phenotype during vegetative growth
